Organism: Homo sapiens
Source: miEAA, miRTarBase mature

microRNAs (7):
- hsa-miR-106a-5p
- hsa-miR-200c-3p
- hsa-miR-20a-5p
- hsa-miR-301a-3p
- hsa-miR-429
- hsa-miR-519c-3p
- hsa-miR-519d-3p

microRNA set: TIMP2
